Disease: congenital amegakaryocytic thrombocytopenia 2
Species: Xenopus laevis
Database: Alliance of Genome Resources disease annotations
Description: A thrombocytopenia characterized by thrombocytopenia with progression to pancytopenia, aplastic anemia, and bone marrow failure that has material basis in homozygous mutation in the THPO gene on chromosome 3q27.
Identifier: DOID:0061002
Synonyms: CAMT2
Parent terms: is a congenital amegakaryocytic thrombocytopenia
Evidence codes: IEA electronic annotation

Associated genes (2):
- thpo.L (thrombopoietin L homeolog): implicated via orthology, IEA based on THPO (Hsa)
- thpo.S (thrombopoietin S homeolog): implicated via orthology, IEA based on THPO (Hsa)
